Organism: Mus musculus
Source: singleCellBase
Tissue: Liver

Markers, PMID 31747600 (5):
Ccr2 Cd68 Ly6c2 Lyz1 Lyz2

Cell type: Myeloid cells, Liver
Subtypes: Monocytes/macrophages
Papers: Intestinal IL-17R Signaling Constrains IL-18-Driven Liver Inflammation by the Regulation of Microbiome-Derived Products
